MTMR4 (Homo sapiens): relations recorded in MSigDB transcription factor motif sets

MTMR4 has its expression controlled by ELK1; FOXN1; GABPA; GABPB1; GABPB2; GATA1; GFI1; HNF4A; MAFG; MTF1; NFE2L1; POU3F2; PTF1A; REPIN1; RUNX1; RUNX2; SMAD3; SP1; TCF3; ZBTB14; ZEB1; ZHX2.